phosphatidylinositol 5-phosphate metabolic process (GO:1904562)
Homo sapiens, miEAA, GO Annotations indirect mature

microRNAs (77):
- hsa-miR-877-5p
- hsa-miR-6884-3p
- hsa-miR-646
- hsa-miR-548x-3p
- hsa-miR-548am-3p
- hsa-miR-490-3p
- hsa-miR-221-5p
- hsa-miR-4267
- hsa-miR-548j-3p
- hsa-miR-509-3-5p
- hsa-miR-376a-3p
- hsa-miR-195-5p
- hsa-miR-497-5p
- hsa-miR-26a-5p
- hsa-miR-125b-5p
- hsa-miR-16-5p
- hsa-miR-1914-3p
- hsa-miR-4636
- hsa-miR-17-5p
- hsa-miR-6890-3p
- hsa-miR-6848-3p
- hsa-miR-20a-5p
- hsa-miR-509-5p
- hsa-miR-6736-3p
- hsa-miR-6843-3p
- hsa-miR-106b-3p
- hsa-miR-503-5p
- hsa-miR-548ac
- hsa-miR-107
- hsa-miR-548aj-3p
- hsa-miR-196a-3p
- hsa-miR-100-5p
- hsa-miR-595
- hsa-miR-423-5p
- hsa-miR-6847-5p
- hsa-miR-20b-5p
- hsa-miR-103a-3p
- hsa-miR-3128
- hsa-miR-1184
- hsa-miR-6866-5p
- hsa-miR-744-5p
- hsa-miR-6838-5p
- hsa-miR-508-3p
- hsa-miR-548ah-3p
- hsa-miR-3188
- hsa-miR-106a-5p
- hsa-miR-548ae-3p
- hsa-miR-15b-5p
- hsa-miR-1304-3p
- hsa-miR-548bb-3p
- hsa-miR-548aq-3p
- hsa-miR-5194
- hsa-miR-181a-5p
- hsa-miR-7156-3p
- hsa-miR-8073
- hsa-miR-519d-3p
- hsa-miR-324-3p
- hsa-miR-424-5p
- hsa-miR-218-5p
- hsa-miR-4257
- hsa-miR-99a-5p
- hsa-miR-93-5p
- hsa-miR-6738-5p
- hsa-miR-548z
- hsa-miR-7977
- hsa-miR-4524a-5p
- hsa-miR-4310
- hsa-miR-106b-5p
- hsa-miR-548h-3p
- hsa-miR-4524b-5p
- hsa-miR-548d-3p
- hsa-miR-6873-5p
- hsa-miR-7157-5p
- hsa-miR-27b-3p
- hsa-miR-15a-5p
- hsa-miR-328-3p
- hsa-miR-4418
